# mmu-miR-1933-5p

Organism: Mus musculus
Source: Enrichr library TargetScan microRNA 2017
Set type: predicted targets of a microRNA
Resource: http://www.targetscan.org/

Genes (1714):
4833439L19Rik 6430548M08Rik A1cf Aagab Aak1 Abat Abcc4 Abcd4 Abhd3 Abhd4 Acaca Ace2 Acer3 Acot11 Actr1b Acvr2a Acvr2b Adam17 Adam19 Adam22 Adamts14 Adamts5 Adamtsl1 Adarb1 Adat2
Adcy1 Adcy9 Adcyap1r1 Add2 Adgrd1 Adgrg7 Adgrl4 Adipor2 Adpgk Adrb2 Aebp1 Afap1 Aff1 Aff3 Agap3 Agbl4 Aggf1 Agmat Agt Airim Ajap1 Akap10 Akap13 Akap6 Akr1d1
Alg1 Alg13 Ambn Amd1 Amer3 Amot Amotl1 Amotl2 Angel1 Angpt4 Ank1 Ankdd1a Ankle2 Ankrd12 Ankrd22 Ankrd49 Anln Ano10 Antxr1 Antxr2 Anxa8 ANXA8L1 Ap5m1 Apaf1 Aph1a
App Aptx Aqp8 Arhgap1 Arhgap12 Arhgap20 Arhgap24 Arhgap26 Arhgap28 Arhgap31 Arhgap42 Arhgap5 Arhgap6 Arhgap9 Arhgef18 Arhgef28 Arhgef37 Arhgef6 Arhgef7 Arih2 Arl2 Arl5a Arl6ip5 Arl6ip6 Armc7
Armc8 Arpp19 Arrb1 Arsb Arsi Artn As3mt Asap1 Asap3 Asb9 Ascc1 Ascc3 Bnc1 Asph Aspn Asrgl1 Astn2 Atf7 Atg13 Atg4c Atp10b Atp1a2 Atp1b4 Atp2a2 Atp2b2
Atp2b4 Atp4b Atp6v0d1 Atp6v1b2 Atp6v1c1 Atp6v1g2 Atp8a1 Atpsckmt Atrnl1 Atxn7 Auts2 B4galt6 Bag1 Bag2 Bahcc1 Baiap3 Bcat1 Bcdin3d Bcl2l1 Bcl2l2 Bclaf1 Bclaf3 Bdnf Best3 Bet1l
Bicral Bltp3a Bmp8a Bmp8b Bms1 Brd3 Brwd1 Brwd3 Bsn Btbd7 Btg3 BTN3A2 Btrc C11ORF57 C11ORF87 C12ORF29 C12ORF43 C12ORF74 C12ORF75 C14ORF119 C15ORF53 C16ORF45 C16ORF70 C16ORF82 C17ORF100
C18ORF25 C19ORF44 C1ORF56 C1ql2 C1qtnf6 C22ORF23 C4ORF19 C5ORF15 C5ORF22 C5ORF24 C5ORF42 C5ORF51 C5ORF63 C5ORF64 C6ORF89 C7ORF31 C7ORF73 C8ORF37 C9orf72 Caap1 Cab39l Cabp5 Cacna1a Cacna1e Cacna1h
Cacna1s Cacna2d1 Cacnb4 Cacng7 Cacul1 Cacybp Cadm2 Cadm3 Cadps2 Calca Calm1 Caln1 Calu Camk4 Camsap1 CAPN14 Caprin1 Carhsp1 CASC10 Casp2 Cbl Cbln3 Cbs Cbx2 Cbx7
Ccbe1 Ccdc117 Ccdc120 Ccdc141 Ccdc198 Ccdc47 Ccdc6 Ccdc71l Ccdc85a Ccdc85c Ccdc88a Ccl17 Ccm2l Ccnd1 Ccnd2 Ccpg1 Ccr3 Ccser1 Ccser2 Cd109 Cd151 Cd300lg Cd37 Cd44 Cd47
Cd5 Cd55 Cd83 Cd84 Cdc25a Cdc42 Cdc42ep4 Cdh12 Cdk14 Cdk2ap2 Cdk6 Cdkn2b Celf1 Celf2 Celf3 Celf4 Cenpp Cep135 Cep162 Cep97 Cers6 Cert1 CES3 Cetn2 Cfap61
Cgnl1 Cgref1 Chd2 Chd9 Chmp7 Chrna2 Chrna7 Chst11 Chst15 Chtf8 Cimap3 Clasp1 Cldn12 Cldn16 Cldn4 Cldn8 Clec3a Clic5 Clk4 Clmn Clrn1 Clu Clvs1 Cmklr1 Cmtr2
Cnih4 Cnnm2 Cnot1 Ccr4 Cnot6 Cnot6l Cnrip1 Cntnap2 Cobl Cog4 Col11a1 Col19a1 Col26a1 Col4a4 Cops7a Cpe Cpm Cpne9 Cpped1 Cpsf7 Crabp1 Crb1 Crbn Crhbp Crispld2 Crk
Crls1 Crmp1 Cryba1 Csdc2 Csmd1 Csnk1g1 Csrnp3 Ctcfl Ctdsp2 Ctdspl Ctnnd1 Ctsz Cttnbp2nl Ctxn2 Cxcl12 CXORF36 Cyb561d1 Cyb5d1 Cyb5r2 Cyb5rl Cyp19a1 Cyp26b1 CYP2C9 Cyp2u1 Cyp8b1
Cysltr2 Cyth4 Dag1 Dagla Dapk2 Dbh Dbt Dchs1 Dclk1 Dcp1a Dcun1d1 Dcun1d4 Dcx Ddhd1 Ddx25 Cr2 Dek Dele1 Dgke DHRS12 Dhx29 Dhx8 Diaph2 Dido1 Dio3
Dip2c Disc1 Dlat Dlg2 Dlgap2 Dmkn Dmtf1 Dnah6 Dnaja4 Dnajc13 Dnajc21 Dnajc24 DNAJC25-GNG10 Dnajc27 Dnajc3 Dnajc6 Dnm2 Dnm3 Dok6 Dph6 Dpy19l1 Dpy19l3 Dpysl5 Dr1 Dram1
Dsg1a Dsn1 Dst Dtx1 Duox2 Dusp26 Dusp29 Dusp8 Dvl1 Dync1li2 Dynlt5 Dyrk2 Dzip1 E2f3 Rho Ears2 Edem1 Ednrb Eef2k Efcab14 Efhc2 Efnb2 Efnb3 Egln2 Ehd1
Ehf Eid3 Eif1ax Eif2b2 Eif3j1 Eif4b Eif4e Eif4e3 Elavl1 Elavl3 Elk4 Elmo1 Emcn Emid1 Enam Endod1 Enkur Enpp6 Entpd7 Entrep2 Eomes Epb41 Epb41l4b Epg5 Epha8
Epn1 Epx Erbb2 Erbb4 Erc1 Erc2 Erich3 Erlin2 Ermap Ermp1 Ero1b Esr1 Esrrg Ets2 Etv1 Etv3l Etv5 Etv6 Evi2b Exoc3l4 Exoc5 EYS Faf2 Fam107b Fam117b
Fam163b Fam167a Fam169a Fam217b Fam228a Fam91a1 Fastkd2 Fate1 Fbxl3 Fbxo28 Fbxo3 Fbxo32 FCRL4 Fcrla Fcrl1 Fgb Fgd2 Fgd3 Fgd6 Fgf11 Fgf14 Fgf15 Fgf18 Fgf7 Fgf9 Fgfr1
Fhip2b Fhl1 Fhl3 Fhod1 Fibp Fis1 Fkbp7 Fkbp9 Flg2 Flrt2 Flrt3 Flt4 Flvcr1 Fmn1 Fmo2 Fmo5 Fndc9 Fosl2 Foxi1 Foxj2 Foxn3 Foxp1 Fras1 Frem1 Frem2
Frmd6 Frmd7 Fstl1 Fto Ftsj1 Fuom Fut9 Fxr1 Fzd3 Fzd4 Gab1 Gab2 Gabarapl1 Gabbr2 GABPAP Gabra2 Gabrb3 Galnt2 Gan Gas7 Gata6 Gatc Gca Gch1 Gcsam
Gdap2 Gdf11 Gen1 Gfra1 Ggact Ggt7 Gid4 Gins3 Gipc2 Git2 Gja3 Gjb4 Gjd3 Glg1 Gli2 Glis3 Glyctk Gm13377 Gm2a Gnai3 Gnb3 Gnb4 Gng10 Gng12 Gng2
Gng4 Gnptg Gns Golph3l Golt1a Gosr2 Got1 Gpc6 Gpd2 Gpm6b Gpr107 Gpr137c Gpr156 Gpr158 Gpr180 Gpr26 Gpr3 Gpr55 Gpr65 Gpr85 Gpr88 Gprasp1 Gprin3 Gpx8 Gramd1c
Gramd2a Gramd4 Gria1 Gria3 Gria4 Grik1 Grik3 Grin2a Grina Grk3 Grm5 Grsf1 Gse1 Gsg1l Gsk3b Gtf3c3 Gtf3c4 Gtpbp10 Gtpbp2 Guca1a Gucy1a1 Gucy2c Guf1 Gsr Gzf1
H2ap Hacd3 Hapln1 Hapln4 Has3 Hba-x Hdac8 Hdac9 Heca Heg1 Helz Hemk1 Herc3 Hey2 Hhat Hhla1 Hic2 Hint3 Hip1 Hipk2 Hipk4 Hira Hjv Hmgb3 Hmgn2-ps1
Hmgn5 Hnf4g Hnrnpdl Hoga1 Cpd Hook1 Hormad1 Hoxc5 Hpgd Hps3 Hrh4 Hs6st3 Hsf5 Hspa4 Hspb7 Htr2c Htt Hunk Hycc2 Hydin Iapp Iffo1 Iffo2 Ifit2 Ift140
Ift54 Igdcc4 Igf2bp2 Igfbp5 Igsf1 Il11 Il12b Il15ra Il17ra Il1r1 Il20ra Il34 Il6st Impg1 Ing1 Inka2 Inpp4a Insc Ints10 Ints11 Ints6 Ints7 Ints9 Ipo9 Iqgap3
Irag1 Irak3 Irf4 Irs1 Itch Itfg2 Itga2 Itgb1 Itih5 Bri3 Itpr1 Jade1 Jam3 Jcad Jkamp Jmy Jph1 Jph3 Kansl3 Kash5 Kat7 Katnip Kazn Kbtbd6 Kcmf1
Kcna5 Kcna6 Kcnd2 Kcng4 Kcnh1 Kcnh8 Kcnip2 Kcnj12 Kcnj14 Kcnj15 Kcnj2 Kcnj3 Kcnk10 Kcnma1 Kcnn3 Kcnq5 Kctd10 Kdelr2 Kdf1 Kdm5a Kdm7a Kdr Khnyn KIAA0355 KIAA0391
KIAA1147 KIAA1324 KIAA1522 Kif14 Kif19a Kif3b Klf12 Klf13 Klf17 Klhdc3 Klhdc7a Klhl14 Klhl18 Klhl23 Klhl29 Klhl3 Klhl31 Klhl5 KLK2 Klkb1 Kmo Kpna4 Kri1 Krt1 Krt77
Krtap3-3 KRTAP4-12 Krtap5-2 KRTAP9-2 Ksr2 Lacc1 LAMB4 Lamc3 Lamp2 Larp1 Larp6 Lax1 Lcor Ldlrap1 Lelp1 Leprot Leprotl1 Letm1 Lgals8 Lgi2 Lgr6 Lgsn Lhfpl3 Lifr Lig4
Limk1 Lipt2 Lmbr1 Lmo2 Lmo4 Lmod1 Lmod3 Lmx1a Lnpep Lox Loxhd1 Lpar2 Lpgat1 Lpp Lrit2 Lrmda Lrrc1 Lrrc17 Lrrc34 Lrrc58 Lrrc59 Lrrc74a Lrrc8b Lrrc8c Lrrk2
Lrrtm3 Lrrtm4 Lss Ltn1 Lypla1 Lypla2 Lyve1 Fez1 Lzts3 Mab21l3 Macc1 Macrod2 Maf Mak16 Maml1 Maml3 Manea Map2 Map2k5 Map3k13 Map3k2 Map3k3 Map4k1 Mapk9 Mapre1
Mapt Marchf5 Marchf8 Mark3 Mark4 Masp2 Mat1a Mat2a Mau2 Mbd2 Mbnl3 Mcts1 Mdm4 Med13 Megf10 Megf11 Men1 Mesd Hgf Met Mfap3l Mfhas1 Mfsd6 Mfsd8 Mgll Mia3
Mical3 Mief1 Mindy2 Mix23 Mkln1 Mllt1 Mlph Mlxip Mmaa Mmd Mmp10 Mmut Mob1a Mob3c Mob4 Mgat2 Mon2 Morc4 Moxd1 Mpp2 Mppe1 Mprip Mpz Mpzl1 Mre11a
Mrfap1 MRFAP1L1 Mrgprx2 Mroh6 Mrpl13 Mrps6 Mms19 Ms4a1 Msl2 Msl3 Msra Msto1 Mtpn Mturn Mtus2 Muc20 Mxd1 Myadml2 Mycn Myl1 Myo19 Myo3b Myo5c Myo9b Myom3
Mysm1 Myt1 Naa38 Nacc2 Nagpa Naif1 Nanos1 Nanp Napb Nars2 Nat8l Nav1 Nbas Nedd4l Negr1 Neo1 Net1 Neurl1a Nexmif Nfatc1 Nfe2l1 Nfia Nfib Nfs1 Nherf2
Nhlrc3 Nin Nipsnap3b Nkd1 Nkx3-1 Nlgn1 Nlrc5 Nlrp1a Nme4 Nme9 Nmnat3 Nmt1 Arc Nova1 Npnt Cnp Nr2c1 Nr2e3 Nr2f2 Nr3c1 Nrip1 Nrip3 Nrxn1 Nrxn3 Nsd2
Nsdhl Nsfl1c Nsmaf Nsmf Nsun2 Nt5c3b Nt5dc3 Ntf3 Ntn1 Ntrk2 Ntrk3 Nuak1 Nuak2 Nubpl Nudt17 Nudt21 Nudt4 Nup107 Nup50 Nup54 Nxpe3 Oga Ogdh Ogn Olfm4
Opa3 Oprk1 Orai1 Osbpl10 Osbpl6 Osbpl9 Osgepl1 Oxsr1 P2rx7 P4ha2 Pabir3 Pafah1b1 Pak2 Pak4 Palld Papola Papolb Pappa Paqr7 Parm1 Parva Patj Pax7 Pcbd1 Pcdh11x
PCDH11Y Pcdh18 Pcdh20 Pcdh7 Pcdh9 Pcyt1b Pde11a Pde4dip Pde6c Pde7b Pdgfa Pdgfra Pdik1l Pdk3 Pdlim4 Pdp1 Pdpk1 Pdpr Pdxk Peak1 Peg3 Perp Pex5l Pgm2l1 Pgm3
Pgr Phb1 Phex Phf13 Phf19 Phf6 Phf8 Phlda1 Phyhipl Pigp Pik3cd Pik3ip1 Pik3r3 Pikfyve Pink1 Pirt Pkhd1 Pak1 Pla2g12b Pla2g4a Plaa Plagl2 Plcb1 Plcxd3 Plekha3
Plekha6 Plekha8 Plekhf2 Plekhg1 Plekhm1 Plekhm3 Plp1 Plpp6 Pls3 Plxna2 Pmpcb Pnpla8 Pnrc2 Poglut2 Polh Polr3g Pomt2 Pou2f1 Pou2f3 Pou6f1 Ppara Ppard Ppargc1b Ppfibp1 Ppip5k1
Ppip5k2 Ppm1e Ppm1l Ppp1r12b Ppp1r26 Ppp1r3b Ppp2cb Ppp2r1b Ppp2r3a Ppp3cb Ppp3r1 Ppp6r3 Pptc7 Prdm1 Prdm16 Prelid2 Prepl Mbp Prickle1 Prkar2b Prkca Pkd2 Prkd3 Prlr Prnd
Prok2 Proser2 Prpf4 Prr14l Prr15 Prr29 Prrc2b Prrg1 Prrg2 Prrg4 Psat1 Psmb11 Psmc6 Ptar1 Ptbp3 Ptchd1 Ptchd4 Ptger3 Ptges3 Ptgfr Ptgfrn Pth2r Ptk2 Ptp4a2 Ptpn1
Ptpn3 Ptpn7 Ptprb Ptprf Ptprg Ptprj Ptprr Ptprt Pura Qki Qser1 Rab11fip3 Rab12 Rab14 Rab15 Rab27b Rab30 Rab33b Rab37 Rab40c Rab4a Rab6b Rab8a Rab9b Rabgap1
Rabl6 Ralb Ralgapa2 Ralgps1 Ranbp2 Ranbp3l Rap1gap2 Rapgef6 Raph1 Rasd2 Rasgrp3 Rassf8 Rbak Rbbp4 Rbbp6 Rbfox3 Rbm12 Rbm15b Rbm47 Rbpjl Rcor1 Rd3 Rdh11 Reck Reg4
Repin1 Reps1 Rere Rexo1 Rfx4 Rfx7 Rgma Rhag RHCE Rhob Ribc1 Rimbp2 Riox2 Ripk1 Ripk2 Ripk4 Rnase9 Rnd2 Rnf150 Rnf169 Rnf2 Rnf216 Rnf34 Rnf38 Rnf39
Rnf44 Rnf5 Rngtt Rnpepl1 Robo2 Rora Rp1l1 Rpe Rpgrip1 Rpgrip1l Rph3a Rps6ka3 Rps6kb1 Rptor Rragd Rreb1 Rrp1 Rrp15 Rspo2 Rspo4 Rtkn2 Rtl3 Rtl4 Rtl6 Rubcn
Rubcnl Rundc3b Ryr2 Ryr3 S1pr3 S1pr4 Samd4b Samd5 Sapcd2 Sar1a Sbds Sbf2 Sbno2 Sbspon Scamp1 Scamp3 Scarb2 Scg3 Scn2a Scn4b Scn7a Scrn1 Scube1 Sdc3 Sdk2
Sec61a1 Sec61a2 Sec62 Secisbp2l Selenoo Sema4d Sema5a Semg1 Senp1 Septin11 Septin3 Septin6 Septin7 Septin8 SERPINA1 Sestd1 Setd3 Aig1 Sfxn3 Sgcd Sgms1 Sgpl1 Sh3bp2 Sh3gl3 Sh3glb1
Sh3tc2 Shank2 Shc3 Shisa6 Shisa7 Shisa9 Siae Siglec1 Sike1 Sim1 Sim2 Sirpa Sirt2 Sit1 Ska1 Ska3 Skic8 Slamf6 Slc12a4 Slc16a2 Slc18a2 Slc19a3 Slc1a5 Slc22a2 Slc22a5
Slc23a1 Slc24a2 Slc24a3 Slc24a4 Slc25a10 Gda Slc25a34 Slc25a36 Slc25a42 Slc25a46 Slc26a1 Slc26a11 Slc26a8 Slc27a2 Slc30a2 Slc33a1 Slc35a2 Slc35b4 Slc35c1 Slc35e1 Slc35f1 Slc35f2 Slc35f5 Slc36a1 Slc37a2
Slc38a2 Slc38a3 Slc39a8 Slc41a1 Slc41a2 Slc44a5 Slc46a1 Slc46a2 Slc4a7 Rft1 Slc60a1 Slc61a1 Slc6a1 Slc6a3 Slc7a11 Slc7a14 Slc9a6 Slco1c1 Slco3a1 Slco4c1 Slco5a1 Slit1 Slitrk4 Smad2 Smad4
Smarcc1 Smc1a Smpd4 Snai3 Snap25 Sntn Snx2 Snx20 Snx27 Snx30 Snx9 Socs4 Sorbs1 Sorcs2 Sorcs3 Sox1 Sox13 Sox4 Sox6 Sox9 Sp1 Sp3 Sparc Sparcl1 Spast
Spata19 Spata6 Spats2l Spesp1 Spg21 Spock2 Spon1 Spred1 Spry3 Sptb Sptssb Sqor Add1 Srpk3 Srrm4 Srsf11 Srsf6 Srsf7 SRSF8 Ssbp2 Ssbp3 Sstr1 Ssx2ip St6gal2 St6galnac3
St7l St8sia2 St8sia3 St8sia4 Stap1 Stard13 Stard4 Stard7 Stard8 Stau2 Stim1 Stimate Stk10 Stk38l Stk4 Stk40 Stn1 Stom Strip1 Strip2 Strn3 Stxbp5 Sumo3 Supt16 Supt7l
Surf4 Sv2b Syn2 Syn3 Synpo Synpo2 Synpr Synrg Sypl1 Sypl2 Sys1 Syt1 Syt15 Syt6 Syt9 Sytl5 Szt2 Tab3 Tada1 Taf1 Tafa4 Tanc2 Taok1 Taok2 Tapt1
Tasor Tbc1d20 Tbc1d2b Tbc1d30 Tbk1 Tbl1xr1 Tbpl1 Tbrg1 Tceal6 Tchp Tead1 Tenm1 Tenm2 Tent5c Tent5d Terf2ip Tet3 Tex15 Tex2 Tfam Tfap2b Tfb1m Tfec Tgfa Thap6
Them6 Ticrr Tifa Timm21 Timp2 Tkfc Tlcd4 Tlk2 Tll2 Tmbim1 Tmc2 Tmc7 Tmem128 Tmem130 Tmem132b Tmem144 Tmem151b Tmem154 Tmem164 Tmem182 Tmem215 Tmem236 Tmem245 Tmem26 Tmem41a
Tmem63a Tmem70 Tmem8b Tmod2 Tmprss13 Tmprss6 Tmtc1 Tmtc3 Tnfaip2 Tnfaip3 Tnfrsf1b Tnfrsf9 Tnfsf15 Tnfsf9 Tnip2 Tnpo1 Tnrc6a Tnrc6b Tns4 Tom1l1 Tom1l2 Tor1aip2 Tox3 Tpd52l2 Tpk1
Tpp1 Tpr Traf4 Trappc13 Trappc6b Trdn Trib1 Trim41 Trim44 Trim5 Trim68 Trim9 Trmt10a Trpa1 Trpm6 Trps1 Tsen2 Tshr Tshz1 Tspan18 Tspan4 Tspyl5 Ttc19 Ttc22 Ttc33
Ttc7b Ttll4 Ttn Tuba8 Tusc1 Tusc2 Txlna Txndc16 Txnrd1 Txnrd3 Tyk2 Tyrp1 Uba6 Ube2b Ube2d1 Ube2h Ube2i Ube2v2 Ube2z Ublcp1 Ubn1 Ubr1 Ubr7 Ubtd1 Ubxn7
Uck2 Uhrf2 Ulk2 Unc45b Unc5d Upk3a Uqcrb Uqcrq Urb1 Urgcp Usb1 Usp14 Usp15 Usp18 Usp24 Usp43 Usp45 Usp46 Usp47 Usp9x Uty Uvrag Vamp1 Vangl2 Vash1
Vash2 Vav3 Vdac2 Vgll1 Vgll3 Vgll4 Vipr2 Vma22 Vmac Vopp1 Vps36 Vps37a Vps4b Vsig10l Vsig4 Vsir Vwa3a Wdr20 Wdr26 Wdr47 Wdr7 Wdr75 Wnt2 Wnt7b Wwp1
Wwtr1 Xirp1 Xkr4 Xpo4 Xpr1 Xylb Yaf2 Ybx2 Yeats2 Yipf6 Yju2b Yod1 Ythdf3 Ywhag Zbtb43 Zbtb5 Zbtb6 Zbtb8a Zc3h12b Zc3hav1 Zcchc14 Zcchc24 Zdhhc16 Zdhhc23 Zdhhc3
Zdhhc6 Zdhhc7 Zeb2 Zfp12 Zfp146 Zfp24 Zfp3 Zfp319 Zfp422 Zfp445 Zfp46 Zfp507 Zfp618 Zfp629 Zfp639 Zfp704 Zfp746 Zfp865 Zfr Zic3 Zik1 Zmpste24 ZNF275 ZNF282 ZNF292
ZNF469 ZNF585A ZNF585B ZNF605 ZNF623 ZNF853 Znrf1 Zpld1 Zscan18 Zscan22 Zswim2
